# GW711782X

Organism: Homo sapiens
Source: Probes & Drugs

Targets (8):
- ACVR1B (activin A receptor type 1B): inhibitor; biochemical pActivity 6.61
- GAK (cyclin G associated kinase): inhibitor; biochemical pActivity 5.87
- NQO2 (N-ribosyldihydronicotinamide:quinone dehydrogenase 2): inhibitor; biochemical pActivity 7.15
- PRKD2 (protein kinase D2): inhibitor; biochemical pActivity 5.66
- RIPK2 (receptor interacting serine/threonine kinase 2): inhibitor; biochemical pActivity 6.1
- TGFBR1 (transforming growth factor beta receptor 1): inhibitor; biochemical pActivity 7.09
- TGFBR2 (transforming growth factor beta receptor 2): inhibitor; biochemical pActivity 6.14
- TNIK (TRAF2 and NCK interacting kinase): inhibitor; biochemical pActivity 6.06
